microRNA set: GO0015232 heme transporter activity
Species: Homo sapiens
Database: miEAA, miRWalk GO mature

microRNAs (18):
hsa-miR-26a-5p, hsa-miR-215-5p, hsa-miR-16-5p, hsa-miR-935, hsa-miR-1-3p, hsa-miR-18a-3p, hsa-miR-519c-3p, hsa-miR-195-5p, hsa-miR-26b-5p, hsa-miR-192-5p, hsa-miR-877-3p, hsa-miR-520h, hsa-mir-328, hsa-miR-423-5p, hsa-miR-10a-5p, hsa-miR-328-3p, hsa-miR-148b-3p, hsa-miR-17-3p
